# Walker-Warburg syndrome

Organism: Rattus norvegicus
Source: Rat Genome Database disease ontology annotations
Evidence codes: ISO sequence orthology; ISS sequence or structural similarity

A congenital muscular dystrophy that is characterized by hypotonia, seizures, severe intellectual and developmental disability, eye abnormalities and early death and has material basis in mutations in multiple genes including POMT1, POMT2, ISPD, FKTN, FKRP, and LARGE1.

Genes annotated directly (15):
- Rxylt1 (ribitol xylosyltransferase 1): ISO from CTD; ISO from ClinVar PMID:25741868
- Aqp4 (aquaporin 4): ISO PMID:20680099
- Fktn (fukutin): ISO from CTD; ISO from ClinVar PMID:10545611; ISO PMID:10545611; 3 more
- Large1 (LARGE xylosyl- and glucuronyltransferase 1): ISO from CTD; ISO from ClinVar PMID:25741868
- Pomgnt1 (protein O-linked mannose N-acetylglucosaminyltransferase 1 (beta 1,2-)): ISO from CTD; ISO from ClinVar PMID:11709191; ISO PMID:11709191; 6 more
- Pomgnt2 (protein O-linked mannose N-acetylglucosaminyltransferase 2 (beta 1,4-)): ISO from CTD; ISO PMID:26060116
- Dag1 (dystroglycan 1): ISO from CTD; ISO PMID:18923033; ISO PMID:24824861
- Ddx3x (DEAD-box helicase 3, X-linked): ISO from ClinVar PMID:25741868
- Pomt1 (protein-O-mannosyltransferase 1): ISO from CTD; ISO from ClinVar PMID:11053679; ISO from ClinVar PMID:11320179; 4 more
- Celsr1 (cadherin, EGF LAG seven-pass G-type receptor 1): ISO from ClinVar PMID:25741868
- Fkrp (fukutin related protein): ISO from CTD; ISO from ClinVar PMID:10838249; ISO from ClinVar PMID:11071142; 2 more
- Col4a1 (collagen type IV alpha 1 chain): ISS from MouseDO
- Pomt2 (protein-O-mannosyltransferase 2): ISO from CTD; ISO PMID:15894594; ISO from ClinVar PMID:17634419; 1 more
- Crppa (CDP-L-ribitol pyrophosphorylase A): ISO from CTD PMID:22522420
- Tspan1 (tetraspanin 1): ISO from ClinVar PMID:11709191

Genes annotated directly: ISO from CTD (4):
B4gat1, Gmppb, Pomk, B3galnt2

Further genes annotated to more specific terms (2):
- Cacnb1 (calcium voltage-gated channel auxiliary subunit beta 1)
- Pms2 (PMS1 homolog 2, mismatch repair system component)

Identifier: DOID:0050560
Synonyms: alpha dystroglycanopathies; Chemke syndrome; MEB (Muscle-Eye-Brain) Syndrome; Muscle Eye Brain Disease; Muscle-Eye-Brain Diseases; Muscular Dystrophy, Limb-Girdle, Autosomal Recessive, With Mental Retardation
Parent terms: is a congenital muscular dystrophy; is a autosomal recessive disease; is a syndrome; is a Hereditary Eye Diseases; is a Cobblestone Lissencephaly
Child terms with annotated genes: congenital muscular dystrophy-dystroglycanopathy type A (17); Congenital Muscular Dystrophy with Central Nervous System Involvement (1)
